# SUMO conjugating enzyme activity

Organism: Bos taurus
Source: Gene Ontology annotations
Aspect: molecular function
Evidence codes: IBA biological aspect of ancestor

Isoenergetic transfer of SUMO from one protein to another via the reaction X-SUMO + Y = Y-SUMO + X, where both the X-SUMO and Y-SUMO linkages are thioester bonds between the C-terminal amino acid of SUMO and a sulfhydryl side group of a cysteine residue.

Genes annotated directly (1):
- A0A3Q1LUL4: enables, IBA

Identifier: GO:0061656
Parent terms: is a SUMO transferase activity; is a ubiquitin-like protein conjugating enzyme activity
